Organism: Homo sapiens
Source: Enrichr library Rummagene signatures
Set type: gene sets mined from supplementary tables of open-access papers
Resource: https://rummagene.com/

Labelled up (64):
- ACAA2 (acetyl-CoA acyltransferase 2)
- ACAT2 (acetyl-CoA acetyltransferase 2)
- ALPK3 (alpha kinase 3)
- AP3D1 (adaptor related protein complex 3 subunit delta 1)
- APOBR (apolipoprotein B receptor)
- ATP6V1D (ATPase H+ transporting V1 subunit D)
- ATP6V1H (ATPase H+ transporting V1 subunit H)
- BCAT1 (branched chain amino acid transaminase 1)
- CBLB (Cbl proto-oncogene B)
- CD59 (CD59 molecule (CD59 blood group))
- CDKN1A (cyclin dependent kinase inhibitor 1A)
- CPD (carboxypeptidase D)
- CSTB (cystatin B)
- CTTN (cortactin)
- DGKZ (diacylglycerol kinase zeta)
- DPP4 (dipeptidyl peptidase 4)
- DUSP14 (dual specificity phosphatase 14)
- ENO2 (enolase 2)
- EPS8L2 (EPS8 signaling adaptor L2)
- FKBP15 (FKBP prolyl isomerase family member 15)
- FNIP2 (folliculin interacting protein 2)
- GALNT6 (polypeptide N-acetylgalactosaminyltransferase 6)
- GDF15 (growth differentiation factor 15)
- GM2A (ganglioside GM2 activator)
- HDAC9 (histone deacetylase 9)
- HSD17B12 (hydroxysteroid 17-beta dehydrogenase 12)
- HTRA4 (HtrA serine peptidase 4)
- IARS1 (isoleucyl-tRNA synthetase 1)
- KCP (kielin cysteine rich BMP regulator)
- LGALS3 (galectin 3)
- LRP10 (LDL receptor related protein 10)
- LSR (lipolysis stimulated lipoprotein receptor)
- MAP4K4 (mitogen-activated protein kinase kinase kinase kinase 4)
- MDM2 (MDM2 proto-oncogene)
- MICAL3 (microtubule associated monooxygenase, calponin and LIM domain containing 3)
- MOSPD1 (motile sperm domain containing 1)
- MT-CO2 (mitochondrially encoded cytochrome c oxidase II)
- MT-ND5 (mitochondrially encoded NADH dehydrogenase 5)
- NRBP1 (nuclear receptor binding protein 1)
- OTUB2 (OTU deubiquitinase, ubiquitin aldehyde binding 2)
- PHF23 (PHD finger protein 23)
- PKD2L1 (polycystin 2 like 1, transient receptor potential cation channel)
- PPP2R1A (protein phosphatase 2 scaffold subunit Aalpha)
- PSMA7 (proteasome 20S subunit alpha 7)
- RAI14 (retinoic acid induced 14)
- RB1CC1 (RB1 inducible coiled-coil 1)
- RHOBTB2 (Rho related BTB domain containing 2)
- RHOC (ras homolog family member C)
- SDC1 (syndecan 1)
- SLC11A2 (solute carrier family 11 member 2)
- SLC38A1 (solute carrier family 38 member 1)
- SLC66A1 (solute carrier family 66 member 1)
- SPP1 (secreted phosphoprotein 1)
- SPTBN1 (spectrin beta, non-erythrocytic 1)
- ST3GAL6 (ST3 beta-galactoside alpha-2,3-sialyltransferase 6)
- SUCNR1 (succinate receptor 1)
- TFRC (transferrin receptor)
- THEM4 (thioesterase superfamily member 4)
- TLCD2 (TLC domain containing 2)
- TM4SF19 (transmembrane 4 L six family member 19)
- TP53BP2 (tumor protein p53 binding protein 2)
- TRAPPC2L (trafficking protein particle complex subunit 2L)
- TRPV2 (transient receptor potential cation channel subfamily V member 2)
- WWTR1 (WW domain containing transcription regulator 1)

Gene list: PMC9986822-EMBR-24-e56310-s004.xlsx-up In ALL-Dataset EV3 Transcripts Commonly Up-Regulated In LGCs FBGCs And Osteoclasts
Study: PMC9986822
